# serpin family protein binding

Organism: Homo sapiens
Source: Gene Ontology annotations
Aspect: molecular function
Evidence codes: IPI physical interaction

Binding to a member of the serpin protein family (serine protease inhibitors or classified inhibitor family I4). Serpins are a broadly distributed family of protease inhibitors that use a conformational change to inhibit target enzymes. They are central in controlling many important proteolytic cascades. The majority of serpins inhibit serine proteases, but serpins that inhibit caspases and papain-like cysteine proteases have also been identified. Rarely, serpins perform a non-inhibitory function; for example, several human serpins function as hormone transporters and certain serpins function as molecular chaperones or tumor suppressors.

Genes annotated directly (1):
- CTSL (cathepsin L): enables, IPI with SERPINB3 PMID:21383048

Identifier: GO:0097655
Parent terms: is a protein binding
